Organism: Pan paniscus
Source: singleCellBase
Tissue: Brain

Markers, PMID 32424074 (34):
- ACTN1 (actinin alpha 1)
- ADORA2A (adenosine A2a receptor)
- ANO3 (anoctamin 3)
- ARPP19 (cAMP regulated phosphoprotein 19)
- ARPP21 (cAMP regulated phosphoprotein 21)
- CA12 (carbonic anhydrase 12)
- CALB1 (calbindin 1)
- CBLN1 (cerebellin 1 precursor)
- CHGB (chromogranin B)
- CPLX2 (complexin 2)
- DRD2 (dopamine receptor D2)
- GABRA6 (gamma-aminobutyric acid type A receptor subunit alpha6)
- GAD1 (glutamate decarboxylase 1)
- GAD2 (glutamate decarboxylase 2)
- GPR6 (G protein-coupled receptor 6)
- HPCA (hippocalcin)
- LMO7 (LIM domain 7)
- MBP (myelin basic protein)
- PCDH8 (protocadherin 8)
- PCP4 (Purkinje cell protein 4)
- PENK (proenkephalin)
- PKIB (cAMP-dependent protein kinase inhibitor beta)
- PTPN5 (protein tyrosine phosphatase non-receptor type 5)
- RBFOX3 (RNA binding fox-1 homolog 3)
- RELN (reelin)
- RTN1 (reticulon 1)
- SATB2 (SATB homeobox 2)
- SLC17A7 (solute carrier family 17 member 7)
- SLC32A1 (solute carrier family 32 member 1)
- SYT1 (synaptotagmin 1)
- SYT4 (synaptotagmin 4)
- TAC1 (tachykinin precursor 1)
- TIAM1 (TIAM Rac1 associated GEF 1)
- VSNL1 (visinin like 1)

Markers, PMID 32424074 (19):
- NEUROD1 (neuronal differentiation 1)
- SLC17A7 (solute carrier family 17 member 7)
- MBP (myelin basic protein)
- SLC117A7
- NPTX1 (neuronal pentraxin 1)
- FBXW7 (F-box and WD repeat domain containing 7)
- TIAM1 (TIAM Rac1 associated GEF 1)
- ARPP21 (cAMP regulated phosphoprotein 21)
- SATB2 (SATB homeobox 2)
- SYT7 (synaptotagmin 7)
- ENC1 (ectodermal-neural cortex 1)
- CHN1 (chimerin 1)
- BAIAP2 (BAR/IMD domain containing adaptor protein 2)
- PCDH8 (protocadherin 8)
- PHYHIP (phytanoyl-CoA 2-hydroxylase interacting protein)
- LMO7 (LIM domain 7)
- PCP4 (Purkinje cell protein 4)
- OLFM1 (olfactomedin 1)
- NECAB2 (N-terminal EF-hand calcium binding protein 2)

Markers, PMID 32424074 (36):
ARL4C, CALB1, CALB2, CCK, CENPS-CORT, CRABP1, CXCL14, DNER, ELAVL2, GAD1, GAD2, GNAS, GRIA3, HOMER3, KCNMA1, LMO7, MBP, NECAB2, NPY, PCDH8, PCP4, PDGFRA, PENK, PVALB, RELN,
SLC117A7, SLC17A7, SLC32A1, SLC6A1, SNTG1, SST, TAC1, TAC3, TIAM1, VCAN, ZNF385D

Markers, PMID 32424074 (5):
ADORA2A PENK TAC1 PCDH8 DRD2

Cell type: Neural cells, Brain
Subtypes: Neuronal cells; Excitatory neurons; Inhibitory neurons; Spindle neurons
Papers: Single-cell-resolution transcriptome map of Human, chimpanzee, bonobo, and macaque brains
